G protein-coupled peptide receptor activity
Rattus norvegicus, Gene Ontology annotations

Combining with a peptide and transmitting the signal across the membrane by activating an associated G-protein; promotes the exchange of GDP for GTP on the alpha subunit of a heterotrimeric G-protein complex.

Identifier: GO:0008528
Synonyms: G protein coupled peptide receptor activity; G-protein coupled peptide receptor activity; peptide receptor activity, G protein coupled; peptide receptor activity, G-protein coupled
Parent terms: is a peptide receptor activity; is a G protein-coupled receptor activity
Child terms with annotated genes: angiotensin receptor activity (7); urotensin II receptor activity (2); nociceptin receptor activity (1); proteinase-activated receptor activity (4); bradykinin receptor activity (2); cholecystokinin receptor activity (2); endothelin receptor activity (3); glucagon receptor activity (3); melanocortin receptor activity (6); N-formyl peptide receptor activity (4); oxytocin receptor activity (1); vasopressin receptor activity (8); neuropeptide receptor activity (51); gastrin receptor activity (1); orexin receptor activity (2); G protein-coupled enkephalin receptor activity (1); dynorphin receptor activity (1); glucagon-like peptide 1 receptor activity (1); apelin receptor activity (1); calcitonin family receptor activity (7)
Aspect: molecular function
Evidence codes: IBA biological aspect of ancestor; IDA direct assay; IEA electronic annotation; IPI physical interaction; ISO sequence orthology; ISS sequence or structural similarity

Genes annotated directly (17):
- Aplnr (apelin receptor): enables, ISS; IEA; ISO
- Brs3 (bombesin receptor subtype 3): enables, IEA
- Crhr2 (corticotropin releasing hormone receptor 2): enables, IBA; ISO
- Glp1r (glucagon-like peptide 1 receptor): enables, IPI with UniProtKB:P01275 PMID:8612565; IEA
- Gpr171 (G protein-coupled receptor 171): enables, ISS; IEA; ISO
- Gpr37 (G protein-coupled receptor 37): enables, IBA; IEA; ISO
- Gpr37l1 (G protein-coupled receptor 37-like 1): enables, IBA; ISO
- Gprc6a (G protein-coupled receptor, class C, group 6, member A): enables, IEA; ISO
- Grpr (gastrin releasing peptide receptor): enables, IEA; ISO
- Kiss1r (KISS1 receptor): enables, IPI with RGD:1352127 PMID:11457843; IEA; ISO
- Lhcgr (luteinizing hormone/choriogonadotropin receptor): enables, IDA PMID:2502842; IBA
- Mas1 (MAS1 proto-oncogene, G protein-coupled receptor): enables, ISO
- Mrgprd (MAS related GPR family member D): enables, ISO
- Nmbr (neuromedin B receptor): enables, IEA
- Npr3 (natriuretic peptide receptor 3): enables, IDA PMID:9843699
- Rxfp3 (relaxin family peptide receptor 3): enables, ISO
- S1pr2 (sphingosine-1-phosphate receptor 2): enables, IDA PMID:29453251; ISO

Genes annotated directly: enables, IBA (14):
Adcyap1r1, Crhr1, Fshr, Ghrhr, Gipr, Ltb4r, Ltb4r2, Pth1r, Pth2r, Rxfp1, Sctr, Tshr, Vipr1, Vipr2

Further genes annotated to more specific terms (87):
- Ackr5 (atypical chemokine receptor 5)
- Agtr1a (angiotensin II receptor, type 1a)
- Agtr1b (angiotensin II receptor, type 1b)
- Agtr2 (angiotensin II receptor, type 2)
- Agtrap (angiotensin II receptor-associated protein)
- Avpr1a (arginine vasopressin receptor 1A)
- Avpr1b (arginine vasopressin receptor 1B)
- Avpr2 (arginine vasopressin receptor 2)
- Bdkrb1 (bradykinin receptor B1)
- Bdkrb2 (bradykinin receptor B2)
- Calcr (calcitonin receptor)
- Calcrl (calcitonin receptor like receptor)
- Cckar (cholecystokinin A receptor)
- Cckbr (cholecystokinin B receptor)
- Crcp (CGRP receptor component)
- Cul5 (cullin 5)
- Cysltr1 (cysteinyl leukotriene receptor 1)
- Cysltr2 (cysteinyl leukotriene receptor 2)
- Dear (dual endothelin 1, angiotensin II receptor)
- Ednra (endothelin receptor type A)
- Ednrb (endothelin receptor type B)
- F2r (coagulation factor II (thrombin) receptor)
- F2rl1 (F2R like trypsin receptor 1)
- F2rl2 (coagulation factor II (thrombin) receptor-like 2)
- F2rl3 (F2R like thrombin or trypsin receptor 3)
- Fpr1 (formyl peptide receptor 1)
- Fpr2 (formyl peptide receptor 2)
- Fpr2l1 (formyl peptide receptor 2 like 1)
- Fpr2l3 (formyl peptide receptor 2 like 3)
- Gal (galanin and GMAP prepropeptide)
- Galr1 (galanin receptor 1)
- Galr2 (galanin receptor 2)
- Galr3 (galanin receptor 3)
- Gcgr (glucagon receptor)
- Glp2r (glucagon-like peptide 2 receptor)
- Gpr139 (G protein-coupled receptor 139)
- Gpr143 (G protein-coupled receptor 143)
- Gpr165 (G protein-coupled receptor 165)
- Gpr83 (G protein-coupled receptor 83)
- Gpr84 (G protein-coupled receptor 84)
- Hcrtr1 (hypocretin receptor 1)
- Hcrtr2 (hypocretin receptor 2)
- Inpp5k (inositol polyphosphate-5-phosphatase K)
- Mas1l (MAS1 proto-oncogene like, G protein-coupled receptor)
- Mc1r (melanocortin 1 receptor)
- Mc2r (melanocortin 2 receptor)
- Mc3r (melanocortin 3 receptor)
- Mc4r (melanocortin 4 receptor)
- Mc5r (melanocortin 5 receptor)
- Mrgprx3 (MAS related GPR family member X3)
- Nlrp6 (NLR family, pyrin domain containing 6)
- Nmur1 (neuromedin U receptor 1)
- Nmur2 (neuromedin U receptor 2)
- Npbwr1 (neuropeptides B and W receptor 1)
- Npffr1 (neuropeptide FF receptor 1)
- Npffr2 (neuropeptide FF receptor 2)
- Npsr1 (neuropeptide S receptor 1)
- Npy1r (neuropeptide Y receptor Y1)
- Npy2r (neuropeptide Y receptor Y2)
- Npy4r (neuropeptide Y receptor Y4)
- Npy5r (neuropeptide Y receptor Y5)
- Ntsr1 (neurotensin receptor 1)
- Ntsr2 (neurotensin receptor 2)
- Oprd1 (opioid receptor, delta 1)
- Oprk1 (opioid receptor, kappa 1)
- Oprl1 (opioid related nociceptin receptor 1)
- Oprm1 (opioid receptor, mu 1)
- Oxtr (oxytocin receptor)
- Pgr15l (G protein-coupled receptor 15-like)
- Prlhr (prolactin releasing hormone receptor)
- Prokr1 (prokineticin receptor 1)
- Prokr2 (prokineticin receptor 2)
- Qrfpr (pyroglutamylated RFamide peptide receptor)
- Qrfprl (pyroglutamylated RFamide peptide receptor like)
- Ramp1 (receptor activity modifying protein 1)
- Ramp2 (receptor activity modifying protein 2)
- Ramp3 (receptor activity modifying protein 3)
- Sort1 (sortilin 1)
- Sstr1 (somatostatin receptor 1)
- Sstr2 (somatostatin receptor 2)
- Sstr3 (somatostatin receptor 3)
- Sstr4 (somatostatin receptor 4)
- Sstr5 (somatostatin receptor 5)
- Tacr1 (tachykinin receptor 1)
- Tacr2 (tachykinin receptor 2)
- Tacr3 (tachykinin receptor 3)
- Uts2r (urotensin 2 receptor)
